Organism: Danio rerio
Source: FishEnrichr library GO Molecular Function 2018
Set type: genes annotated to a Gene Ontology molecular function

Genes (74):
gtf2h4 hes4 npas2 zbtb32 rad50 aff2 mnd1 her12 her4.1 her8 msh4 her11 hes6 kin uhrf1 cenps mau2 msh2 hnrnpdl msh3 hnrnpabb bhlhe40 her7 pnkp her5
exo1 mcm10 tardbp heyl men1 xrcc5 her15 bhlhe41 hnrnpd gata1a purbb pkz purab rpa2 hes3 her8a her13 pcid2 cenpx aptx hey2 hes1 hey1 phf12a mecp2
msh6 aff3 her1 aff4 xrcc6 zbtb16a hes2 rbbp8 egr1 her2 dmc1 fosab phf12b mre11a hnrnpaba tdp1 tardbpa rad51 puraa purg helt sp8b msh5 purba

Gene list: double-stranded DNA binding (GO:0003690)
